microRNA set: GO0016018 cyclosporin a binding
Species: Homo sapiens
Database: miEAA, miRWalk GO mature

microRNAs (14):
hsa-let-7b-5p, hsa-let-7e-5p, hsa-miR-124-3p, hsa-miR-16-5p, hsa-miR-21-5p, hsa-miR-26b-5p, hsa-miR-30a-5p, hsa-miR-320a-3p, hsa-miR-324-3p, hsa-miR-335-5p, hsa-miR-342-3p, hsa-miR-615-3p, hsa-miR-7-5p, hsa-miR-766-3p
